Relations of Homo sapiens BBS12 in MSigDB transcription factor motif sets, through Pathway Commons

BBS12 has its expression controlled by HAND1; SOX9.